Alopecia
Homo sapiens, Comparative Toxicogenomics Database

Identifier: MESH:D000505

Marker or mechanism genes (15):
- ABCC2 (ATP binding cassette subfamily C member 2): PMID 18381794
- AR (androgen receptor): PMID 15902657
- BRD4 (bromodomain containing 4): PMID 25242322
- CRH (corticotropin releasing hormone): PMID 21359208
- HR (HR lysine demethylase and nuclear receptor corepressor): PMID 16455232
- MTHFR (methylenetetrahydrofolate reductase): PMID 18381794
- PARP1 (poly(ADP-ribose) polymerase 1): PMID 20561897
- PRKAR1A (protein kinase cAMP-dependent type I regulatory subunit alpha): PMID 29367455
- RHOA (ras homolog family member A): PMID 31570889
- SRD5A2 (steroid 5 alpha-reductase 2): PMID 17136762
- SUPV3L1 (Suv3 like RNA helicase): PMID 19145458
- TNFRSF10A (TNF receptor superfamily member 10a): PMID 19652058
- VDR (vitamin D receptor): PMID 1338926, 22466564
- ZDHHC13 (zDHHC palmitoyltransferase 13): PMID 20548961
- ZFP36 (ZFP36 zinc finger CCCH-type): PMID 15944294
